Organism: Homo sapiens
Source: singleCellBase
Tissue: Kidney

Markers, PMID 32107344 (2):
PLVAP, CD34

Cell type: Ec-pt, Kidney
Papers: Single cell transcriptomics identifies focal segmental glomerulosclerosis remission endothelial biomarker
